# dilated pharyngeal arch artery

Organism: Mus musculus
Source: Mouse Genome Informatics, Mammalian Phenotype annotations of single-gene genotypes

stretched or widened aperture of the luminal space of one or more of the vessels formed within the six (five in mammals) pairs of branchial arches in embryogenesis; in the adult, some of these vessels give rise to the great vessels

Genes whose perturbation gives this phenotype (3):
- Acvrl1 (activin A receptor, type II-like 1): Acvrl1<tm1Enl>/Acvrl1<tm1Enl> PMID:10716993
- Pacc1 (proton activated chloride channel 1): pac/pac PMID:21305688
- pal: pal/pal PMID:21305688

Further genes annotated to more specific terms (1):
- Mrtfb (myocardin related transcription factor B)

Identifier: MP:0012494
Synonyms: branchial arch artery dilation; dilated branchial arch arteries; dilated branchial arch artery; dilated embryonic aortic arch; dilated embryonic aortic arches; dilated PAA
Parent terms: is a abnormal pharyngeal arch artery morphology; is a dilated vasculature
Child terms with annotated genes: dilated third pharyngeal arch artery (1)
